Organism: Homo sapiens
Source: Rat Genome Database disease ontology annotations
Evidence codes: EXP inferred from experiment

Genes annotated directly (4):
- CDK4 (cyclin dependent kinase 4): EXP from CTD PMID:24098593
- CDK6 (cyclin dependent kinase 6): EXP from CTD PMID:24098593
- CDKN2A (cyclin dependent kinase inhibitor 2A): EXP from CTD PMID:24098593
- PPM1D (protein phosphatase, Mg2+/Mn2+ dependent 1D): EXP from CTD PMID:24880341

Disease: Brain Stem Neoplasms
Benign and malignant intra-axial tumors of the MESENCEPHALON; PONS; or MEDULLA OBLONGATA of the BRAIN STEM. Primary and metastatic neoplasms may occur in this location. Clinical features include ATAXIA, cranial neuropathies (see CRANIAL NERVE DISEASES), NAUSEA, hemiparesis (see HEMIPLEGIA), and quadriparesis. Primary brain stem neoplasms are more frequent in children. Histologic subtypes include GLIOMA; HEMANGIOBLASTOMA; GANGLIOGLIOMA; and EPENDYMOMA.
Identifier: DOID:9002777
Synonyms: Brain Stem Neoplasm; Brainstem Neoplasm; Brainstem Neoplasms; Brain Stem Tumor; Brainstem Tumor; Brain Stem Tumors
Parent terms: is a Infratentorial Neoplasms
